Organism: Mus musculus
Source: miEAA, miRWalk GO mature

microRNAs (5):
mmu-miR-190a-5p, mmu-miR-26a-5p, mmu-miR-136-5p, mmu-miR-19b-3p, mmu-miR-223-3p

microRNA set: GO0060013 righting reflex
